Phenotype: resistant to lectin
Species: Caenorhabditis elegans
Database: WormBase phenotype annotations
Description: Exposure to lectin has no affect on the behavior, growth, or development of the animal compared to controls.
Identifier: WBPhenotype:0002035
Parent terms: is a lectin response variant

Genes whose perturbation gives this phenotype (10):
- bre-1 (GDP-mannose 4,6 dehydratase 1): (allele) WBPaper00035585; (allele) WBPaper00041118
- fut-1 (Alpha-(1,3)-fucosyltransferase fut-1): (allele) WBPaper00041118
- bre-4 (Beta-1,4-N-acetylgalactosaminyltransferase bre-4): (allele) WBPaper00039883
- gly-13 (Putative alpha-1,3-mannosyl-glycoprotein 2-beta-N-acetylglucosaminyltransferase): (allele) WBPaper00035585
- galt-1 (Beta-1,4-galactosyltransferase galt-1): (allele) WBPaper00035585
- fut-8 (Alpha-(1,6)-fucosyltransferase): (allele) WBPaper00035585
- bre-5 (Beta-1,3-galactosyltransferase bre-5;Hexosyltransferase): (allele) WBPaper00039883
- samt-1 (Molybdate-anion transporter): (allele) WB:WBVar02125732
- ger-1 (GDP-L-fucose synthase): (allele) WBPaper00035585
- bre-3 (Beta-1,4-mannosyltransferase bre-3): (allele) WBPaper00039883
